# alcohol abuse

Organism: Homo sapiens
Source: Harmonizome dataset GAD Gene-Disease Associations
Set type: disease
Association: gene-disease associations curated from genetic association studies
Measurement: genetic association by data aggregation from genome-wide association and other genetic association studies

A substance abuse that involves the recurring use of alcoholic beverages despite negative consequences. (Human Disease Ontology, DOID_1574)

Genes (31):
- ADH1B (alcohol dehydrogenase 1B (class I), beta polypeptide)
- ADH1C (alcohol dehydrogenase 1C (class I), gamma polypeptide)
- ADH4 (alcohol dehydrogenase 4 (class II), pi polypeptide)
- ALDH2 (aldehyde dehydrogenase 2 family member)
- CAT (catalase)
- CXCL8 (C-X-C motif chemokine ligand 8)
- CYP2E1 (cytochrome P450 family 2 subfamily E member 1)
- DRD1 (dopamine receptor D1)
- DRD2 (dopamine receptor D2)
- DRD3 (dopamine receptor D3)
- DRD4 (dopamine receptor D4)
- GABRA1 (gamma-aminobutyric acid type A receptor subunit alpha1)
- GABRA6 (gamma-aminobutyric acid type A receptor subunit alpha6)
- GABRB1 (gamma-aminobutyric acid type A receptor subunit beta1)
- GABRB2 (gamma-aminobutyric acid type A receptor subunit beta2)
- GABRG2 (gamma-aminobutyric acid type A receptor subunit gamma2)
- GSTM1 (glutathione S-transferase mu 1)
- HTR1B (5-hydroxytryptamine receptor 1B)
- HTR2A (5-hydroxytryptamine receptor 2A)
- HTR2C (5-hydroxytryptamine receptor 2C)
- HTR5A (5-hydroxytryptamine receptor 5A)
- HTR7 (5-hydroxytryptamine receptor 7)
- MAOA (monoamine oxidase A)
- NPY (neuropeptide Y)
- NQO1 (NAD(P)H quinone dehydrogenase 1)
- NQO2 (N-ribosyldihydronicotinamide:quinone dehydrogenase 2)
- OPRM1 (opioid receptor mu 1)
- SLC6A3 (solute carrier family 6 member 3)
- SLC6A4 (solute carrier family 6 member 4)
- TNF (tumor necrosis factor)
- TPH1 (tryptophan hydroxylase 1)
